Organism: Mus musculus
Source: MSigDB 2026.2.Mm, GO biological process

Members (18):
- Dkk3 (dickkopf WNT signaling pathway inhibitor 3)
- Bmp5 (bone morphogenetic protein 5)
- Clcn2 (chloride channel, voltage-sensitive 2)
- H6pd (hexose-6-phosphate dehydrogenase (glucose 1-dehydrogenase))
- Cyp21a1 (cytochrome P450, family 21, subfamily a, polypeptide 1)
- Rest (RE1-silencing transcription factor)
- Tpk1 (thiamine pyrophosphokinase)
- Wnt4 (WNT family member 4)
- Cacna1h (calcium channel, voltage-dependent, T type, alpha 1H subunit)
- Bmp2 (bone morphogenetic protein 2)
- Bmp6 (bone morphogenetic protein 6)
- Park7 (Parkinson disease (autosomal recessive, early onset) 7)
- Cyp17a1 (cytochrome P450, family 17, subfamily a, polypeptide 1)
- Hsd3b1 (hydroxy-delta-5-steroid dehydrogenase, 3 beta- and steroid delta-isomerase 1)
- Dab2 (disabled 2, mitogen-responsive phosphoprotein)
- Cyp11b1 (cytochrome P450, family 11, subfamily b, polypeptide 1)
- Cyp11b2 (cytochrome P450, family 11, subfamily b, polypeptide 2)
- Dgkq (diacylglycerol kinase, theta)

Set: GOBP_PRIMARY_ALCOHOL_BIOSYNTHETIC_PROCESS
primary alcohol biosynthetic process
Exact source: GO:0034309
